Organism: Danio rerio
Source: Alliance of Genome Resources disease annotations
Evidence codes: IEA electronic annotation

Associated genes (5):
- mbl2 (mannose binding lectin 2): implicated via orthology, IEA based on MBL2 (Hsa)
- hbl1 (hexose-binding lectin 1): implicated via orthology, IEA based on MBL2 (Hsa)
- ccn2a (cellular communication network factor 2a): marker via orthology, IEA based on Ccn2 (Rno)
- hbl4 (hexose-binding lectin 4): implicated via orthology, IEA based on MBL2 (Hsa)
- hbl2 (hexose-binding lectin 2): implicated via orthology, IEA based on MBL2 (Hsa)

Disease: aortic valve insufficiency
An aortic valve disease that is characterized by leaking of the aortic valve of the heart causes blood to flow in the reverse direction during ventricular diastole, from the aorta into the left ventricle.
Identifier: DOID:57
Synonyms: aortic incompetence; aortic insufficiency; Aortic Regurgitation; Aortic Valve Incompetence; aortic valve regurgitation; Corrigan's disease
Parent terms: is a aortic valve disease
